mesenchymal cell proliferation involved in ureter development (GO:0072198)
Mus musculus, miEAA, GO Annotations indirect mature

microRNAs (3):
- mmu-miR-106b-5p
- mmu-miR-17-5p
- mmu-miR-20a-5p
